Organism: Mus musculus
Source: Mouse Genome Informatics, Mammalian Phenotype annotations of single-gene genotypes

Genes whose perturbation gives this phenotype (15):
- Brca2 (breast cancer 2, early onset): Brca2<tm1Arge>/Brca2<tm1Arge> PMID:9171368
- Chrd (chordin): Chrd<tm1Emdr>/Chrd<tm1Emdr> PMID:12810603
- Csk (c-src tyrosine kinase): Csk<tm1Sor>/Csk<tm1Sor> PMID:7685657
- Fgfr1 (fibroblast growth factor receptor 1): Fgfr1<tm1Jrt>/Fgfr1<tm1Jrt> PMID:8001822
- Fgfr2 (fibroblast growth factor receptor 2): Fgfr2<tm1Cxd>/Fgfr2<tm1Cxd> PMID:9435295
- Hand1 (heart and neural crest derivatives expressed 1): Hand1<tm2(Hand1)Abfi>/Hand1<tm2(Hand1)Abfi> PMID:20737509
- Hira (histone cell cycle regulator): Hira<tm1Pjs>/Hira<tm1Pjs> PMID:11884616
- Hsd17b12 (hydroxysteroid (17-beta) dehydrogenase 12): Hsd17b12<Gt(A030E06)Wrst>/Hsd17b12<Gt(A030E06)Wrst> PMID:20130115
- Mixl1 (Mix paired-like homeobox): Mixl1<tm1Robb>/Mixl1<tm1Robb> PMID:12117810; Mixl1<tm1.1Robb>/Mixl1<tm1.1Robb> PMID:12117810
- Nr6a1 (nuclear receptor subfamily 6, group A, member 1): Nr6a1<tm2Coo>/Nr6a1<tm2Coo> PMID:12381721; Nr6a1<tm1Coo>/Nr6a1<tm1Coo> PMID:11134352
- Plpp3 (phospholipid phosphatase 3): Plpp3<tm3.1Stw>/Plpp3<tm3.1Stw> PMID:17610274
- Pten (phosphatase and tensin homolog): Pten<tm1Mak>/Pten<+> PMID:15492213
- Ptk2 (PTK2 protein tyrosine kinase 2): Ptk2<tm1.1Itl>/Ptk2<tm1.1Itl> PMID:20442405
- Rapgef2 (Rap guanine nucleotide exchange factor (GEF) 2): Rapgef2<tm1.1Tkat>/Rapgef2<tm1.1Tkat> PMID:17826737
- Rtel1 (regulator of telomere elongation helicase 1): Rtel1<tm1.1Hdin>/Rtel1<tm1.1Hdin> PMID:18064678

Phenotype: enlarged allantois
increased size of the fetal membrane which contributes to the formation of the umbilical cord and placental blood vessels
Identifier: MP:0004556
Synonyms: increased allantois size
Parent terms: is a abnormal allantois morphology
